Gene set: ACR
Species: Homo sapiens
Database: Harmonizome dataset Pathway Commons Protein-Protein Interactions
Description: acrosin. Acrosin is the major proteinase present in the acrosome of mature spermatozoa. It is a typical serine proteinase with trypsin-like specificity. It is stored in the acrosome in its precursor form, proacrosin. The active enzyme functions in the lysis of the zona pellucida, thus facilitating penetration of the sperm through the innermost glycoprotein layers of the ovum. The mRNA for proacrosin is synthesized only in the postmeiotic stages of spermatogenesis. In humans proacrosin first appears in the haploid spermatids. [provided by RefSeq, Jul 2008] (NCBI Entrez Gene Database, 49)
Link: http://www.ncbi.nlm.nih.gov/gene/49
Set type: interacting protein
Association: protein-protein associations from low-throughput or high-throughput protein-protein interaction data
Measurement: association by data aggregation

Genes (5):
E2F4, SERPINA5, TP53BP1, ZP2, ZP3
